Organism: Saccharomyces cerevisiae S288C
Source: Saccharomyces Genome Database phenotype annotations

Genes whose perturbation gives this phenotype (1):
- PIK1 (1-phosphatidylinositol 4-kinase): null, classical genetics PMID:8194527

Phenotype: viable (calcium dichloride)
Parent terms: is a viable
